Variola virus RNA helicase NPH-II (gene: K8R)
Homo sapiens, Enrichr library Virus-Host PPI P-HIPSTer 2020

Set type: human proteins that interact, or are predicted to interact, with a virus or viral protein
Resource: http://phipster.org/

Genes (74):
TDRD12, DDX27, BTAF1, CDK2, DDX3X, PAICS, YWHAZ, SFN, APP, ERCC6, PABPC1, MAGOH, ESR1, SMARCA4, HNRNPR, DDX46, CSNK2A1, TERF1, ATM, DDX47, DDX10, YWHAB, DDX23, DDX50, DDX56,
DDX24, DHX40, YWHAH, DDX6, RECQL5, STAT3, DDX31, CHD5, DDX52, DDX20, EIF4G3, HNRNPM, YWHAG, PKM, DDX53, EIF4A3, DDX5, DDX59, DHX9, DDX21, NUP214, HLTF, DDX4, EIF4A1, PDCD4,
DDX41, DDX55, DDX42, DDX54, SRC, ELAVL1, BRCA1, MAGOHB, DDX49, TDRD9, DDX17, GRB2, YWHAE, EIF4A2, DDX28, DDX25, STAT1, YWHAQ, DDX1, TERF2, DDX18, NUCLEOLIN, SMARCA5, VCP
